# Acute Heart Injury

Organism: Mus musculus
Source: Rat Genome Database disease ontology annotations
Evidence codes: IMP mutant phenotype; ISO sequence orthology

Traumatic, chemical, stress, or inflammation-related damage to the heart.

Genes annotated directly (4):
- Mapk8 (mitogen-activated protein kinase 8): ISO PMID:14512277
- Jun (Jun proto-oncogene, AP-1 transcription factor subunit): ISO PMID:14512277
- Mfn1 (mitofusin 1): ISO PMID:25677476
- Ccn1 (cellular communication network factor 1): ameliorates, IMP PMID:23329650

Identifier: DOID:9009106
Synonyms: ACI; acute cardiac injury
Parent terms: is a heart disease; is a Heart Injuries
